AUA codon-amino acid adaptor activity
Candida parapsilosis CDC317, Gene Ontology annotations

A triplet codon-amino acid adaptor activity that recognizes an AUA codon.

Identifier: GO:0033435
Synonyms: ATA codon-amino acid adaptor activity
Parent terms: is a triplet codon-amino acid adaptor activity
Aspect: molecular function
Evidence codes: ISM sequence model

Genes annotated directly (1):
- tI(UAU)1: enables, ISM PMID:9023104
